# peptide deformylase activity

Organism: Escherichia coli K-12
Source: Gene Ontology annotations
Aspect: molecular function
Evidence codes: IBA biological aspect of ancestor; IDA direct assay; IEA electronic annotation

Catalysis of the reaction: formyl-L-methionyl peptide + H2O = formate + methionyl peptide.

Genes annotated directly (1):
- def (peptide deformylase): enables, IDA PMID:7896716; IDA PMID:9374870; IEA; IBA

Identifier: GO:0042586
Parent terms: is a hydrolase activity, acting on carbon-nitrogen (but not peptide) bonds, in linear amides
